Set: Anatomy
Species: Homo sapiens
Database: Enrichr library PhenGenI Association 2021
Set type: genes mapped to variants associated with a trait
Resource: https://www.ncbi.nlm.nih.gov/gap/phegeni

Genes (108):
- ACSM5 (acyl-CoA synthetase medium chain family member 5)
- ADGRL2 (adhesion G protein-coupled receptor L2)
- AGAP1 (ArfGAP with GTPase domain, ankyrin repeat and PH domain 1)
- AK4P2 (adenylate kinase 4 pseudogene 2)
- ARHGEF28 (Rho guanine nucleotide exchange factor 28)
- ARL15 (ARF like GTPase 15)
- ASIC2 (acid sensing ion channel subunit 2)
- ATXN1 (ataxin 1)
- C3orf52 (chromosome 3 open reading frame 52)
- CADPS2 (calcium dependent secretion activator 2)
- CEP112 (centrosomal protein 112)
- COX20 (cytochrome c oxidase assembly factor COX20)
- CRIM1 (cysteine rich transmembrane BMP regulator 1)
- CTNNA3 (catenin alpha 3)
- CYTIP (cytohesin 1 interacting protein)
- DLGAP2 (DLG associated protein 2)
- DOCK6 (dedicator of cytokinesis 6)
- DPPA2P3 (developmental pluripotency associated 2 pseudogene 3)
- EEF1A1P36 (eukaryotic translation elongation factor 1 alpha 1 pseudogene 36)
- ENC1 (ectodermal-neural cortex 1)
- ERC1 (ELKS/RAB6-interacting/CAST family member 1)
- EYS (EGF-like photoreceptor maintenance factor)
- FAM133DP (family with sequence similarity 133 member D, pseudogene)
- FAM50B (family with sequence similarity 50 member B)
- FARP1 (FERM, ARH/RhoGEF and pleckstrin domain protein 1)
- FEM1AP3 (fem-1 homolog A pseudogene 3)
- FKBP1C (FKBP prolyl isomerase family member 1C)
- GAPDHP24 (glyceraldehyde 3 phosphate dehydrogenase pseudogene 24)
- GCSAM (germinal center associated signaling and motility)
- HES1 (hes family bHLH transcription factor 1)
- HMGN2P6 (high mobility group nucleosomal binding domain 2 pseudogene 6)
- HSPA8P8 (heat shock protein family A (Hsp70) member 8 pseudogene 8)
- JKAMPP1 (JNK1/MAPK8-associated membrane protein pseudogene 1)
- KCNK2 (potassium two pore domain channel subfamily K member 2)
- KHDRBS2 (KH RNA binding domain containing, signal transduction associated 2)
- KLF12 (KLF transcription factor 12)
- LINC00290 (long independently transcribed non-coding RNA 290)
- LINC01013 (long independently transcribed non-coding RNA 1013)
- LINC01333 (long independently transcribed non-coding RNA 1333)
- LOC100507534
- LOC101927132
- LOC101927525
- LOC102723493
- LOC401478 (uncharacterized LOC401478)
- LRIT3 (leucine rich repeat, Ig-like and transmembrane domains 3)
- MAPRE1P1 (MAPRE1 pseudogene 1)
- MARK2P12 (MARK2 pseudogene 12)
- MEIS1 (Meis homeobox 1)
- MIR2113 (microRNA 2113)
- MIR4644 (microRNA 4644)
- MMS22L (MMS22 like, DNA repair protein)
- MPZL1 (myelin protein zero like 1)
- MRPS17P3 (mitochondrial ribosomal protein S17 pseudogene 3)
- MTERF1 (mitochondrial transcription termination factor 1)
- MYL6P3 (MYL6 pseudogene 3)
- NIPA2P1 (NIPA2 pseudogene 1)
- OR6M1 (olfactory receptor family 6 subfamily M member 1)
- OR6M2P (olfactory receptor family 6 subfamily M member 2 pseudogene)
- OR6M3P (olfactory receptor family 6 subfamily M member 3 pseudogene)
- OSBPL3 (oxysterol binding protein like 3)
- PA2G4P5 (proliferation-associated 2G4 pseudogene 5)
- PARD3B (par-3 family cell polarity regulator beta)
- PEPD (peptidase D)
- PER3P1 (PER3 pseudogene 1)
- PPEF2 (protein phosphatase with EF-hand domain 2)
- PPP2CA (protein phosphatase 2 catalytic subunit alpha)
- PRLR (prolactin receptor)
- PSMB1 (proteasome 20S subunit beta 1)
- RAD51B (RAD51 paralog B)
- RIMS1 (regulating synaptic membrane exocytosis 1)
- RNA5SP173 (RNA, 5S ribosomal pseudogene 173)
- RNA5SP31 (RNA, 5S ribosomal pseudogene 31)
- RNA5SP32
- RNU7-51P (RNA, U7 small nuclear 51 pseudogene)
- RNU7-88P (RNA, U7 small nuclear 88 pseudogene)
- RNY5P4 (RNY5 pseudogene 4)
- ROBO1 (roundabout guidance receptor 1)
- RP1L1 (RP1 like 1)
- RPL18AP17 (ribosomal protein L18a pseudogene 17)
- RPL21P131 (ribosomal protein L21 pseudogene 131)
- RPL37P8 (ribosomal protein L37 pseudogene 8)
- RPP40P2 (ribonuclease P/MRP subunit p40 pseudogene 2)
- RPS20P32 (ribosomal protein S20 pseudogene 32)
- RPS25P7 (ribosomal protein S25 pseudogene 7)
- RSU1 (Ras suppressor protein 1)
- SCRN1 (secernin 1)
- SLC38A9 (solute carrier family 38 member 9)
- SLC9C1 (solute carrier family 9 member C1)
- SNAP25-AS1 (SNAP25 antisense RNA 1)
- SNORD3P3 (small nucleolar RNA, C/D box 3 pseudogene 3)
- SOX2-OT (SOX2 overlapping transcript)
- SPEF2 (sperm flagellar and cilia associated 2)
- STXBP6 (syntaxin binding protein 6)
- TBX15 (T-box transcription factor 15)
- TCIM (transcriptional and immune response regulator)
- TDRD3 (tudor domain containing 3)
- TENM3 (teneurin transmembrane protein 3)
- TIGD4 (tigger transposable element derived 4)
- TMEM132B (transmembrane protein 132B)
- TMEM154 (transmembrane protein 154)
- TMPRSS11A (transmembrane serine protease 11A)
- TMPRSS11D (transmembrane serine protease 11D)
- TRPC4 (transient receptor potential cation channel subfamily C member 4)
- TYRP1 (tyrosinase related protein 1)
- USO1 (USO1 vesicle transport factor)
- USP12 (ubiquitin specific peptidase 12)
- ZMAT4 (zinc finger matrin-type 4)
- ZSWIM5P3 (zinc finger SWIM-type containing 5 pseudogene 3)
